Mycoplasma pneumoniae pneumonia
Caenorhabditis elegans, Alliance of Genome Resources disease annotations

A bacterial pneumonia that is caused by the bacterial species Mycoplasma pneumoniae. The symptoms include chest pain, chills, dry cough which is not bloody, excessive sweating, fever, headache and sore throat.

Identifier: DOID:13276
Synonyms: cold agglutinin positive pneumonia; mycoplasmal pneumonia; mycoplasma pneumonia; mycoplasma pneumonias; pneumonia due to Eaton's agent; pneumonia due to mycoplasma pneumoniae
Parent terms: is a bacterial pneumonia; is a Mycoplasma Infections
Evidence codes: IEA electronic annotation

Associated genes (2):
- adah-1 (adenosine deaminase): marker via orthology, IEA based on ADA (Hsa)
- C29E4.10 (Putative galactocerebrosidase): marker via orthology, IEA based on GALC (Hsa)
